Transcription factor: Sinhcaf (SIN3-HDAC complex associated factor) (part 1 of 2)
Species: Mus musculus
Database: TFLink, small- and large-scale evidence

Targets (6458):
Cox6a1, Bmper, Amot, Bloc1s1, Snrpe, Pcyt1a, Smo, Cuta, Ptpn23, Smg1, Grk4, Epc1, Tril, Tk1, Atp10d, Haus2, Ly6g6d, Stx16, Ccdc18, Sec31a, Yipf6, R3hcc1l, Zbtb33, AA474408, Cdk6,
Asnsd1, Mobp, Zfp970, 4930544D05Rik, Pank2, Slc29a2, 4930444P10Rik, Mcu, Ptpn14, Dll1, Nfia, Fat4, Rpl27, Apip, Cfap100, Wnt3a, Elapor2, 4933427D06Rik, Mcts1, Dmpk, Rhod, Mtif2, Klf4, Snap29, Ankrd13a,
Hes6, Nectin4, Sppl2b, Stpg4, Pi4k2b, Steap2, Spag5, Prlhr, Zfp444, Baiap3, 1700064H15Rik, Tmem135, Rab33a, Mtfr1, Snx29, Maf, Prss45, Otos, Ybx2, Bsdc1, Cdiptos, Pts, Ppp2r1b, Dalrd3, Fbxo33,
Cpne1, Wdr6, Lrfn4, Slpi, Fbxw8, Neurl4, Phf21b, Gpr63, Gnai1, Tex30, Dsn1, Smpdl3b, Fchsd1, Nup62cl, Tec, Sema4a, Irf8, Ssna1, Cys1, Mvb12b, Mif4gd, Socs7, Tmem178b, Rfc4, Ciao3,
Setd5, Rabl2, Nagpa, Creb3l4, Ip6k2, Slc25a24, Dcbld2, Srl, Foxp4, Cd59a, Ccdc97, Hmgn2, Dnajb13, Ehmt2, Pum1, Tm2d3, Ikzf2, Ndufs2, Lix1l, Mrpl15, Acly, Mpzl3, Ppp1r11, Rreb1, Arl4c,
Gnpat, Mtmr10, Cby1, Pgap2, Gnb2, Rcan1, Trib2, Mall, Mpp3, Igsf9, Zfp54, Arrb1, Perp, Iba57, Prmt5, Six5, Des, Herpud2, Acaa1b, Zfp354a, Exosc3, Tmf1, Hspa5, Ormdl2, Gna11,
Krt222, Arhgef40, Crim1, Spr, Slc35a5, Nudt16, Smim10l1, Patz1, Brf2, Bcas1, Vsir, Prss41, Col5a3, Plekha6, Acan, Ap1m1, Hif3a, Tmc5, Adam10, H2ac4, Sccpdh, P2ry2, Alkbh4, Nol8, Pcsk4,
Scamp4, Ebag9, Ppp1r3b, Caprin1, Tpgs2, Dyrk2, Cracr2b, Cfap300, Neu2, Csnk2a1, Pisd, Egfr, Pcsk1n, Slc35e2, Eef1akmt4, Lgr4, Zfp950, Tom1l1, Drosha, Parm1, Katnip, Fbxl2, Ahcyl1, Stt3a, Chd2,
Tpd52, Brcc3, Shld1, Zfp217, Mtfr1l, St8sia3, Zfp696, Nefm, Kctd1, Hmgb1, Trhde, Fbxo4, Tmem184a, Tspan33, Cgnl1, R3hdml, Tmem141, Safb, Kctd2, Tmed2, Ccm2, Gfer, Rdh10, Csnk1a1, Slc60a1,
Slc17a6, H2-T25, Ptrh1, Irs2, Gprin3, Rrp15, Cryzl2, Tmem270, Tsc22d4, Maco1, Ints13, Enpp1, Rplp0, Mapk1ip1l, Dnajc4, Magoh, Mtmr11, Dele1, Mcm4, Slc30a3, Abcb9, Ndufb6, Zfp263, Preb, Atrn,
Arhgef17, Wdr31, 1110004F10Rik, Htra3, Fancb, Enah, Tmpo, Tnpo1, Foxd1, Sim1, Plcg1, Mthfd2l, Dnmt1, Liph, Letm2, Pfdn6, Mtnd6, Bmpr1b, Nacc2, Zfp503, Ccl25, Unkl, Tmem51, Zfp87, Fbxw5,
Zrsr2-ps1, Fat1, Prepl, Degs1, Cyb561d2, Rbbp9, Mrpl46, Ddr1, Zfp819, Kdm5b, St3gal2, Trak2, Spata1, Eaf1, Cdc20, Abcc5, Tdrd12, Lipa, Npffr1, Tsacc, Faap100, Soat1, Eef1b2, Lysmd2, Dennd10,
Nsmce2, Pir, Dut, Cenpo, Cmklr1, Hycc2, Tox3, Nova1, Gm9996, Foxr1, Dph7, Alg14, Nppb, Ralb, Ubxn11, Got1, Ormdl1, Art5, Rapgef1, Capn2, Cenpa, P2rx6, Rev3l, Senp2, Clcn7,
Ap1s2, Bace1, Pitx1, Gfra4, Calm1, Cdk5rap2, Ift70a2, Parp6, Metap1d, Creg1, Khdrbs1, Wscd2, Fsd1, Atxn1, Tmem170b, Adra1b, Zdhhc4, Ccnyl1, Pdgfrb, Dcaf7, Tubgcp6, Sp3, Haus8, Golga5, B4galnt4,
Ints1, Stx8, Mcm10, Ppp1r35, Gm10722, 9030612E09Rik, Brdt, Eif2b1, Coq8b, Gins2, Cbln3, Myd88, Dmac1, Cacna2d3, Zbtb9, Prdm11, Itga2, Phf24, Apaf1, Irf3, Atp6v0a2, Dhrs7, Hnrnph2, Col27a1, Pola1,
Hbq1b, Golim4, Maip1, B4galt2, Gulp1, Impa1, Tmem59l, Tfap2c, Cops7a, Zmat1, Mob1a, Mdk, Acad11, Trip4, Cfap299, Tlcd2, Dab2, Gpr68, Scg3, Ube2a, Chtop, Tmx2, Ankle2, Hacd4, Fbxo39,
4930523C07Rik, Antxr2, Rsl24d1, Lrrc8d, Napepld, Eif3j1, Ctbp1, Ablim2, Asphd1, Pgd, Inpp5k, Slc25a26, Srsf1, Gpr85, Mydgf, Sympk, Lrfn3, Myb, Gatd3a, Mpped2, Abhd5, Aldh3a2, Gm10447, Ncaph, Tnrc6b,
Rab5a, Dsp, Cox7a2, Zfp963, Swsap1, Ubl3, Fgf10, Ipo4, Anxa3, Gm27021, Vegfc, Gprc5a, Wdr76, Prss32, Cnih3, Ubl4a, Aldh6a1, Sik3, Ccno, Sema3a, Rab11fip4, Mtfr2, Scg5, Ppp2r5a, Rufy4,
Nxph2, Map3k1, Cenpn, Mettl26, Azin2, Srrm3, Heg1, Ash1l, Anp32b, Fbxo46, Knl1, Rala, Mbnl1, Zfp141, Lrwd1, Smndc1, Ccnc, Pnpla1, Ccdc137, Stk11ip, Rtkn, Myl12b, Ago3, Rwdd1, Rab40b,
Fis1, Plekha3, Arnt2, Ctnna2, Trmt44, Kdr, Zfp961, Emc6, Gramd1b, Rab2b, Nek7, Stx11, Tcf24, Sowahb, Cracr2a, Ankmy1, Zbed4, Cish, Pkd2l2, Slc30a2, Copz1, Coch, Ttc21a, R3hdm2, Ankrd28,
Nrn1l, Pdss1, Gpr139, Klhdc1, Lipe, Tada2b, Atf1, Plagl2, Bap1, Zfp644, Tln1, Zfp354b, Gnb1, Iqsec1, Ccnt2, Fgfr1op2, Smim14, Fbn1, Igf2bp2, Nfkb2, Timeless, Fbxl7, Gnaq, Airim, Gprasp3,
Dst, Samd13, Depdc7, Drd2, Rap1gap, Tbck, Cthrc1, Acvr1b, Plekhj1, Pcnx3, Mul1, Zfp386, Sdk1, CK137956, Ogfod1, Zfp583, Shcbp1, Siah1a, Alg13, Cycs, Fermt2, Zfand2b, Slc13a3, Myl9, Pknox2,
Marf1, Enkur, Agbl2, Top3b, Map3k9, Prodh2, Invs, Elovl5, Cog5, Synj2, Ndufc2, Mis18a, Ddt, Ap2a1, Nudt3, Sgcb, Tefm, Neurod4, Alg12, Nr3c2, Slc8b1, Dnali1, Zfp948, Ppp2r5b, Unc5d,
Lamc2, Mtnap1, Zic4, Sncb, Prr36, Mthfsd, Cep128, Rpl22, Lrrc31, B4galnt1, Ckap4, Ccnjl, Zfp959, Prmt8, Rps12, Susd4, Sf3a2, Dmxl2, Kdm3a, Pofut1, Oscp1, Ginm1, Ano6, Farp2, Ifitm1,
Rars1, Elavl1, Dhx32, Eloc, Gm20422, Emc8, Grk3, Atp8b5, Megf11, Tmem26, Rnaseh2b, Mtcl3, Aldoc, Vdac1, Nsa2, Arhgdig, Tmem220, Prr14, Ice2, Zfp704, Uso1, Lpcat2, Hsd17b4, Uxt, Nkiras2,
Nt5e, Psmc3, Zhx2, Gemin6, H2ac22, Chst14, Abcg8, Pex11g, Epg5, Pdcl3, Prr7, Morn5, Rtkn2, Clcc1, Zfp985, Fam234a, Rbm38, Tbc1d14, Kcnk2, Kdm7a, Plin5, Miga2, Wdfy1, Prkcg, Slc16a13,
Nqo2, Mn1, Stambpl1, Tor1aip2, Usp21, Nfkbid, Ntrk1, Glmn, Eif2ak1, Ephb6, Znrd2, Pabpc1l, Zfp423, Ndufa5, Zc3hc1, Selenos, Slc10a3, Psmd4, Obsl1, Pgm2l1, Nudt5, Pdhx, Pou2f1, Tbx18, Cela2a,
Mrps23, Rnf125, Negr1, Pja1, Itgbl1, Fam227b, AI987944, Cct4, Gk5, Ntaq1, Ramp2, Ube2v2, Zfp568, Chac2, Tmed10, Stn1, Psmc3ip, Bclaf1, Sv2b, Mrto4, Cdc14b, Chaf1b, Tprn, Cacna1g, Dimt1,
Iffo2, Shb, Lpar5, Med31, Draxin, Gchfr, Kiaa0895, H2ac23, Txnrd2, Ugcg, Ikbip, Sntg2, Syngr1, Zfp24, Sertad2, Cep97, Nab2, Reps2, Acot8, Sap30l, Kiss1r, Wwc2, Hpgd, Prkcz, Hspa1b,
Pnpla7, H2ac21, Klhl9, Tigd5, Mixl1, Ncbp2as2, Harbi1, Dolk, Ctdspl, Cfap206, Golga7, Trappc10, Prpf40a, Ocrl, Stat3, Msrb2, Atg9b, Tmed3, Zwint, Spats2l, Srsf3, Zfhx2, Nid2, Tjp1, Rarb,
Dnaaf5, Iars1, Stmn1, Dhx15, Slc37a1, Ank2, Mecp2, Gnpnat1, Lmbrd1, Pipox, Mmd2, Slc1a2, Txndc17, Pls1, Cdkn2a, Alg3, Eif4e2, Smoc2, Rfx8, Mtcp1, Yeats4, Cop1, Rpa1, Rhbdl2, Sfr1,
Lrrc8c, 4930447C04Rik, Rims4, Slc7a1, Med8, Eno2, Nsun5, Copb1, Otud4, Arhgdia, Gm10406, Kif14, Drap1, Tef, Pdcd11, Anks3, Rem1, Ube2n, Hspa1a, Top1mt, Tafa5, Pask, Nup42, Inppl1, Dhdh,
Pax9, Fip1l1, Rpl21, Il3ra, Tns1, Nme7, 3300002I08Rik, Snrk, Plin3, Clcn2, Sat2, Cdin1, Sox6, Stard7, Ccn3, Cend1, Ern1, Phyhipl, Iqcg, Tmem230, Nhlrc3, Raver2, Stx17, Eno4, Ggh,
Tbl1xr1, Rgs7, Chkb, Mrpl3, Agpat2, Tmem164, Mpz, Ctdsp2, Csf1, Nucb1, Ptp4a2, Psma8, Amotl2, Plet1, Cdnf, Armc9, Mfsd2a, Arc, Gm9925, Rab43, Srsf9, Zfp473, Pth1r, Gabrg3, Gm20696,
Ccpg1, Lekr1, Lig4, Aasdh, Rsph3b, Mtarc2, Ufm1, Uqcc6, Cbr4, Dll4, Mcm3, Prm2, Lgr6, Zfp830, Tspyl3, Mrgpre, Capza1, Zfp51, Lhx6, Spata33, Mybpc2, Kctd12, Otop1, Dpagt1, Tbcb,
Ptrh2, Rab36, Amer3, Vps41, Ttpal, Rere, Cables1, Tgs1, Polr3a, Dhx38, H4c1, Gpr173, Nyap1, Zfp956, Cmtr2, Osgep, Tle6, Rbm43, G0s2, Fhl4, Bean1, Luzp2, Vamp2, Prrt3, Lmf2,
Shroom2, Rfc2, Sh3bp5, Iqank1, Tdrd5, Gstt1, Nsfl1c, Pbxip1, Tox4, Rnf32, Lemd1, Tmem33, Gm10190, Hmgb2, Tle2, Yod1, Ndufaf4, Arl8a, Pbdc1, Slc2a5, Kif5c, Gpr137c, Gnal, Ccdc148, Arpp19,
Ube2e1, Tmem98, Azi2, Cops8, Meioc, Cox6c, Chp2, Bcap31, Trpc7, Zc3h10, Ccdc122, Col1a1, Cyp1b1, Gdf10, Dagla, Mphosph9, Sec16a, Chka, Alad, Slc75a1, Cyb5r2, Dusp22, Egfem1, Nova2, Ttyh1,
Pag1, Anapc7, Slc2a6, Rnf170, Kif3a, Oas2, Nudt1, Ttll4, Mfap4, Gjc1, Fndc10, Arl6ip6, Agap1, Trmt2b, Aldh1l1, Slco4a1, Cnksr1, Ints3, Pip4k2b, Adcy3, Ephx3, Lima1, Adgrl2, Fhl2, Gstz1,
Vps33a, Gpn2, Elp3, Abca7, Tsfm, Tars2, Ascc1, Wnt16, Mad2l2, Pwwp2b, Gnas, Isoc2a, Nol6, Zfand5, Cd38, Fgd4, Zfp422, Ppp1cc, Naa10, Rgs22, Pttg1ip, Nono, Atg4c, Ndufs1, Sema3f,
Ppl, Pfdn5, Rnf25, Dhx16, Mbnl2, Prdm1, Kyat3, Gstt3, Ucp2, Stra8, Chtf8, Dnai1, Mtus2, Fbxo22, Ncald, Nmnat2, 4933427D14Rik, Elp4, Tceal9, Zfp493, Actr3, Ywhae, Foxa3, Ppp3ca, Ube3c,
Prom2, Fbxo11, Gm9949, Zfp41, Ddx23, Ap2b1, Slc20a1, Gm28041, Gpr137b, Arel1, Osbp2, Tmc4, Rab34, Stard6, Srcap, Rac1, Tgfbrap1, Grm8, Ppp1r3c, Ext2, Swap70, Maf1, Cdk8, Rpl35a, Map3k3,
Vpreb1a, Pcid2, Polr2f, Dbil5, Agap3, Foxj3, Ift20, Fancl, Arhgap27, Kif13a, Epha7, Pom121l2, Sertad4, Septin11, Npb, Trim3, Sirt3, Zbtb20, B230307C23Rik, Epo, Zfp109, Gpr3, Lrp8, Gapdh, Clta,
Adam33, Oxa1l, Rnf19a, Prn, Syn2, Cfap298, Nfe2l2, Degs2, Sra1, Cic, Atpaf2, Spryd7, Trim21, She, Trim7, Mapkapk5, Surf2, Aprt, Trim68, Bcam, C1galt1c1, Acadsb, Rmc1, Cav2, Vwa3a,
Ctf1, Nup35, Camkmt, Kbtbd7, Rnf141, Mus81, Nmbr, Slc18a3, Morc2a, Cibar2, Rbbp5, Lamtor2, Ebf4, Tirap, Ntn1, U2af1l4, Msmo1, Smad7, Telo2, Mpc1, Slc1a3, Zfp248, Ryr1, Enpp5, Xpo1,
Ndfip2, Pid1, Zfp786, Zswim3, Rnf146, Pnisr, Rab40c, Rtn4r, Bend3, Mnt, Fstl3, Plekhd1, Rnh1, Sprn, Tuba4a, Rrn3, Usp49, Phf10, Dmgdh, Mtcl2, Pdgfc, Prr3, Lrrc34, Lrch4, Rev1,
Nell2, Nfkbiz, Napb, Matcap1, Gask1a, Npy, Zcchc14, Dop1b, Fam222b, Kat6a, Vasn, Zcchc8, Kcns3, Ldha, Hspb6, Fbxo17, Macf1, Gm10941, Dcst1, Smim33, Paf1, Nufip1, Prkce, Nudt6, Ggn,
Wdr74, Hadha, Zfp157, Prrt1, Zfp672, Gm10715, Sec22c, Rbm39, Cgas, Fars2, Bin3, Plgrkt, Sptbn1, Morc1, Fen1, Parpbp, Sgsm3, Top2b, Snx31, Ehd1, Chd7, Eaf2, Fam131a, Papss1, Pdss2,
Prkd2, Psmb3, Anapc2, Fam221b, Gabrd, Fbxo5, Axdnd1, Tm6sf2, Tmem215, Gna13, Cstf2, Itsn2, Taco1, Zfp709, Cfap144, Dclre1c, Lims2, Dbndd2, Pde4d, Slc43a2, Erich6, Gfm1, Flt3l, Lingo2, Irx1,
Srsf7, Myc, Pelp1, Tmem268, Adgrb3, Wdr83os, Abce1, Ino80b, Acyp1, Cep57l1, Gpaa1, Igfbp2, Cflar, Jph3, Kif6, Rgs2, Gm973, Timm21, Orc1, Rpp25l, Cxadr, Scaf1, Zng1, Cetn4, Spring1,
Magi2, 2410002F23Rik, Trex1, Kalrn, Wfs1, Sgip1, Zfp362, Ppm1a, Arhgef26, Zfpm1, Nradd, Cnot3, Senp7, Ufsp1, Alk, Nsmce1, Per1, Armcx5, Mid2, Cct7, Rpl7a, Sema6a, Chmp3, Tbc1d7, Ano1,
Pccb, Zfr2, Traip, Fanci, Slc43a3, Atp7a, Etfrf1, Prss50, Zfp536, Brip1, Ndufb3, Ccdc77, Gabbr1, Shank1, Fkbpl, Atp5pf, Jak2, Wdr3, Als2cl, Dnm2, Rbm10, Zmym2, Mark1, Ndufa3, Mapk3,
Rc3h2, Dram1, Tesc, Il4ra, Rassf2, Fig4, Gm14399, Cmtm3, Fam53a, Irak2, Ube2e3, Chst5, Zfp345, Zbtb1, Dnm1, Myh9, Pde4a, Atp5mc3, Efs, Gpatch11, Oprd1, Oprm1, Prickle3, Setd6, Nsg1,
Idh3a, Esd, Eif2ak4, Fgf15, Them4, Marchf2, Bach2, Asb13, Wee1, Tbc1d10a, Irf2, Pdzrn3, Psmb4, Klhl17, Snx10, Ykt6, Syndig1l, Rps14, Trim44, Ccdc33, Dctn5, Bckdha, H3-3a, Rab11b, Dnajc28,
Dnaaf19, Phospho1, Pcmtd1, Farp1, Pxn, Palm, Bnip3l, Gm49486, Cnpy4, Disp3, Cep85l, Mfap5, Ppp1r18, Ankrd10, Mideas, Pdk2, Gse1, Slc37a2, Slc25a22, Alpk3, Siah1b, Calr3, Mgat5, Akap11, Fam217b,
Acsl6, Smpd3, Dnajb2, Adprs, Zfp511, Sacm1l, Fn1, St8sia2, Rida, Crls1, Larp6, Gjd2, Lrrc74b, Rgcc, Xpo7, Tvp23a, Itga7, Gprin1, Dbr1, Fndc4, Irgq, Exoc5, Svip, Bltp3a, Hsp90b1,
Slc26a2, Odf2, Dnajc22, Osbpl8, Mllt11, Akt1s1, Fam234b, Samd4, Mettl23, Chchd3, 1700010I14Rik, Usb1, Pycr3, Slc1a5, Tbce, Esrrb, Gtf2a1l, Uspl1, Aldh2, Ten1, Adcy8, Heatr1, Pstpip2, Stk32c, Wdr75,
Pecr, Wdr73, Arhgap4, Fam181a, Htr3a, Tfip11, Dpm2, Fstl4, Yipf2, Abcg2, Ank, Taok3, Slc35b1, H1f4, Fermt1, Ctcf, Gm42957, Tpm3, Rigi, Sfpq, Ldaf1, Spon1, Nfx1, Prag1, Nudt19,
Fkbp4, Ppif, Galk2, Pcsk6, Ccdc9b, Gm6871, Parvb, Mettl5, Txndc16, Clpp, Ubqln1, Septin2, Fam25a, Arhgap23, Ptms, Tubg2, Sugp1, Kyat1, Bcl11b, Tmc8, Slc4a8, Rbm15b, Adgrv1, Psap, Tenm2,
Vangl2, Tmem186, Twist1, Adam22, Lrrc73, Ark2n, Mettl25, Chmp2b, Nek3, Zdhhc8, Yars1, Zfp799, Fry, Rgs9, Spesp1, C1qbp, Bin2, Ifrd2, Bmal1, Lemd3, Lancl1, Tmem25, Hscb, Slc38a6, Parp14,
Clip2, Batf3, Zbtb44, Srsf6, Slc31a1, Lhb, Grin2c, Lgals12, Adipor2, Hif1an, Prmt9, Dysf, Polr2k, Sv2c, Nat9, Arid4a, Lck, Sf3b3, 4930507D05Rik, Mtx1, Pheta2, Ss18, Nipa2, Bmp8b, Apoh,
Psme2, Snrpb, Epb41l4b, Syk, Gemin4, Ak1, Ppcdc, Laptm5, Srd5a1, 4931422A03Rik, Mrpl12, Rcor1, Map3k7, Aimp1, Habp4, Cobll1, Whrn, Slc36a4, Nt5c3b, Ppp1r13b, Marchf4, Trp53i13, Irs1, Ndufb5, Pdcd6,
Dym, Slc2a1, Zfp275, Oip5, Chuk, Recql5, Trim63, Ube2m, Phtf1, Acvrl1, Dynlt1, Fbxl9, Fhod3, Syt14, Tada3, Eng, Mtss2, Kcnj6, Arl5b, Tsc22d1, Thrb, Ccdc134, Klhl5, Spa17, Ypel3,
E2f3, Zfp579, Tex22, Tox2, Derpc, Stac, Slc25a25, H1f1, Snip1, Ftl1, Ska3, Mob4, Dgcr6, Zfp30, Tbc1d1, Tmem198b, Zeb1, Scn3b, Sybu, Adgrb2, Pcdhb1, Zfp319, Ogfod3, Hspb9, Dbnl,
Syne2, Ncf2, Rab5c, Srxn1, B3galnt2, Mycbp, 4921504E06Rik, Btbd9, Map2k3, Ankrd55, Smpd4, Ngef, Ydjc, Tecr, Cfap263, Map3k11, Lrrc46, Unc119, Tsc1, Ndel1, Dnajc30, Ccnl1, Rcbtb2, Agtr1a, Syn3,
Amn1, Usp53, Zfp989, Gdpgp1, Ifnar1, Cdc45, Thnsl1, Set, Rhbdd2, Disp2, Ciart, Xk, Epb41l1, Tmem79, Stk24, Dlx4, Slc15a4, Rps6ka1, Fxn, Pabpc1, Pds5a, Abhd11, Cox4i2, Atxn7l1, Cfap91,
Nsdhl, Bsx, Tsku, Pkm, Isl1, Rdh5, Elfn2, Pde3b, Actr6, Crybg1, Mtch2, Morc4, Plekhm2, Lhfpl3, Dph3, Phf23, Dnase1l1, Chn1, Plxnd1, Fimp1, Parp4, Tcp11l1, Stk33, Hip1r, Map4k3,
Lgals3, Slc7a6, Clstn2, A930033H14Rik, Pcyt1b, Hoga1, Surf1, Dazap1, Ints6, Rin2, Cul1, Hmgcll1, Sobp, Stim1, Cfap65, Zfp1004, Gys1, Mtmr2, Fbll1, Col26a1, Hdhd5, Thbs3, Taf6, Arfgef3, B230217C12Rik,
Trib3, Rps6kb1, Tmod3, Trpt1, Ranbp6, Tmem209, Mttp, Unc5a, Crlf3, Snapc2, Aifm1, Auts2, Rims3, Snx13, Dsg2, Fam169a, Ankrd45, Trrap, Ncoa2, Ywhaq, Aifm2, Ywhaz, Tnfaip8l1, Chst15, Ube2l6,
Arhgap35, Ampd3, 9430015G10Rik, Jarid2, Cacna1a, Mtrr, Tmem68, Asxl3, Mta2, Txndc11, Wdr83, Fhl1, Crybg2, Frmd4a, Atosb, Vamp4, Pkia, Klk10, Mtmr7, Tekt1, Tacc3, Brca2, Atp5mf, Nxph1, Cep41,
Rsrc1, Ubash3a, Ermp1, Cdk15, Bsn, Crnkl1, Scnn1g, Zer1, Ccni, Rpp21, Exosc5, Ppp3r1, Ddx6, Secisbp2l, Akr1b1, Ctbp2, Cox4i1, Sgo2, Rps6kb2, Etv4, Vmn1r4, Ajap1, Rabl3, Immp1l, Rbfox2,
Tgfb1, Slc60a2b, Ruvbl1, Nabp2, Gmeb1, Fez1, Vkorc1l1, Kazald1, Carmil3, Flt3, Lmbr1, Hinfp, H2-K1, Plekhb2, Spag1, Ap1g2, Ticam1, Ndufv3, Slco5a1, Bpifb5, Ntrk3, Nadk2, Zfp26, Dhh, Cox16,
Ccne1, Gldn, Zfp661, Ankrd2, Lamtor4, Sco1, Cdkl3, Relb, Cops3, Cabp1, Imp4, Wasf1, Cep72, Zfr, Tbc1d4, Rnaset2b, 2010109A12Rik, BC049762, Srf, Nup58, Suz12, Atosa, Dtymk, Zbtb5, Smdt1,
Ube2d2a, Plcxd2, Vti1a, Zscan12, Slc6a17, Pspc1, Pars2, Shf, Dnlz, Pik3r2, Glb1l2, Mecr, Ptprg, 4930524J08Rik, Ecm1, Rab6a, Wdpcp, Ccdc167, Nudt22, Atp10a, Kcnk6, Grpel1, Spata2l, Ik, Rsph4a,
Fubp1, Dpyd, Adra1d, Zmym1, Hopx, Mmp2, Dnai3, L3mbtl4, Lxn, Slc35b3, Med4, Zdhhc9, Tmem106a, Sh2d3c, Tex15, Adamts14, Dpp6, Rims1, Smc3, Ptprn2, Lhpp, Cwc25, Eps8l2, Grk6, Vps35,
Itgb4, Cers4, Sdc3, Ptbp2, Dus2, Apobec1, St8sia6, Snrnp40, Slco4c1, Gm9955, Rsph6a, Rnf38, Becn1, Sec61a2, Gpr158, Elp2, Abcd1, Rora, Ms4a13, Tmem269, Cacna2d2, Poc1a, Nubpl, Sema5b, Fos,
Pitrm1, Trim26, Sec14l2, Scara3, Psma1, Cdc25c, Acbd4, Srd5a3, Pfkfb3, Kcnc1, Hook3, Zswim2, Thnsl2, Gpx1, Slc25a5, Lurap1, Tgfb1i1, Ebf2, Dhx34, Kifc2, Aox1, Atp2b1, Zbtb37, Golph3l, Unc45a,
Dot1l, Napsa, Rad54l, Psmc5, Sirt1, Gpr160, Lyrm1, Cabin1, Lpcat4, Nlk, Nup88, Smarcal1, Rps6ka3, Itga3, Zkscan5, Crip2, Wdr90, Slc52a3, Tmem120b, Commd6, Llph, Brpf1, Xkr4, Slc35a3, Gpr27,
Tmem43, Fam169b, Mrpl32, Ccs, Efhb, Arsa, Vwa2, Lrba, Zbtb2, Pard3, Barhl2, Tmod1, Me3, Rsph10b, Snrnp48, Gpx7, Plcl2, Cenpx, Stk32b, Arhgef7, Slc35f6, Ankhd1, Mrpl16, F8, Samd10,
Rps18, 2210418O10Rik, Hars1, Nacc1, Mad2l1bp, Tlcd4, Rttn, Gpx3, Pkig, Atxn7l2, Ralgps2, Prrx2, Ubxn2a, Glrx2, Rasgrf2, Htr4, Caap1, Bckdk, Syt5, Rnf220, Lyrm9, Ptges3l, Adcy7, Tmem130, 6820408C15Rik,
Snx33, Gm3248, Nrros, Mavs, Immp2l, Tmem237, Zfp105, Rcc1, Cacng7, Gm5113, Gabra5, Ankrd26, Ddx54, Ndufa2, Mpg, Tsn, Efr3a, Mapre2, Ntng2, Otud7a, Nmu, Asah1, Wdr89, Ubc, Smyd4,
Polr1d, Cd2, Tspan4, Ccdc78, Atxn7l3, Dact1, Cers6, Pim2, Sgtb, Rabggtb, Tnfrsf8, Zkscan17, Neil1, Patl2, Pde11a, Dleu7, Mfap3l, Tmem140, Slc35e1, Plat, Ahsa1, Rbm12, Dnaaf11, Mylip, Gtf2i,
Disc1, Ism2, Nsd2, Rbm42, Tcea2, Dnai7, Glud1, Hdgfl3, Tbx21, Sord, Matn4, Phykpl, Brd8, Gtpbp3, Washc3, 1700020L13Rik, Fkbp1a, Ndufa9, 1700069L16Rik, Hmox2, Srp72, Adamts15, Fscn1, Elovl1, Aste1,
Tnfrsf23, Tet3, Zfp758, Phtf2, Dctn3, Gata5, Mns1, Ube4b, Rasgrp2, Crhr1, Ddost, Ccdc160, Thrsp, Setd1a, Nkiras1, Erp29, Podxl2, Chfr, Kmt2b, Gcgr, Uba6, Fkbp15, Surf4, Mrps18a, Hsp90ab1,
Afg1l, Fam3c, Itih5, Pcnx2, Osr2, Maskbp3, Dnajb1, Ift38, Nphp3, Bcat1, Zfp943, Get3, Wnk2, Mpc2, Foxred2, Echdc3, Zfp60, Slc8a3, Gmds, Hes2, Clint1, Frmd6, Cyb5a, Prickle2, Zfp791,
Dbi, Fam174c, Scnm1, Rps6ka2, Lrrc1, Ibtk, Tmem183a, Tor1aip1, Ap3d1, Rubcn, Ift52, Arhgef11, Dtnbp1, Timp1, Hlx, Srm, Alcam, Ube2ql1, Grb10, Eme1, Zfp111, Actn1, Bbip1, Gria2, Tigd3,
Mbd4, Trmo, Cyb561d1, Paics, Mapkbp1, Cpne9, Map2, Mfap1a, Pef1, Zfp617, Klhl12, Ass1, Grp, Usp35, Fam199x, Mier1, Hirip3, Pprc1, Czib, Swt1, Igsf3, Ptf1a, Hspa12a, Cyhr1, Myo10,
Noa1, Gprc5b, Chmp4c, Nt5dc3, Ranbp17, Napg, Ngrn, Ppp1r3e, Zfp69, Mdga1, Ociad1, Jmjd1c, Prkcb, Armcx1, Rpl31, Pdcd2, Scd1, Cyfip1, Gemin2, Rnf39, Wdr41, Prpsap2, Ephb4, Mtfp1, Ciapin1,
Rangrf, Ranbp9, Myo9b, Trib1, Nrp2, Cldn7, Gm28043, Tax1bp3, Fam8a1, Chmp5, Pin1, Tph2, Fbxl20, Tubgcp5, Smim13, Kcnb1, Ubqln2, Ccdc68, Stat6, Mog, Amd1, Snx15, Lrrc61, Homer2, Phyhip,
Shroom3, Catsper2, F8a, Gpr176, Prkrip1, Ccdc88a, Ikbkb, Kat14, Rbbp6, Ocel1, Spag9, Zfp558, Pknox1, Spag16, Fdxr, Ncam1, Sipa1l3, Socs5, Ift122, Qtman, Tcf19, Hilpda, Ctsw, Cant1, Tmbim6,
Cbln1, Pcf11, Tdrd9, Clcn6, Scap, Pacs2, Arrb2, Slc13a2, Haus5, Pex13, Peg3, Nisch, Mst1, Trmt10a, Syne4, Trp53rkb, Slc67a2, Zfp518a, Mob3a, Dmac2, Smim29, Dhodh, Fxr1, Elovl2, Naa12,
Plekha2, Atn1, Bivm, Akirin1, Gdnf, Tcp1, Kcnip3, Prdm10, Smyd2, Dppa2, Iqce, Nat8f1, Nags, Eif4e3, Psmd13, Trim6, Zfp952, Alg10, Slc67a1, Ccdc15, Ino80d, Zfp513, Mmab, Ipp, Phf21a,
Amhr2, Vma22, Sntg1, U2af1, Hk1, Map3k4, Paxbp1, Ndufa10, Ndc1, Rab11a, Gpn1, Prkdc, Mapk14, Racgap1, Nmral1, Exosc8, Lhx3, Ifi35, Gucd1, Tsen34, Trappc6b, Syp, Dtwd1, Atp6v1g2, Drc11,
Lrrc9, Mtnd5, Tcf7l2, Cdh22, Faf1, Psma2, Urb2, Gm42878, Usp13, Efl1, Arhgef16, Sez6l2, Ints5, Mical1, Rpl13, Dipk2a, Spdye4b, Ccdc61, Gpr37, Cacng3, Mcf2, Slc29a1, Ankrd13c, Gm9945, Erlin2,
Cib2, Abhd17a, Relt, Abhd14b, Tmem126b, Mcrs1, Tnfrsf21, Sdhaf2, Epha3, Lsm2, Pcna, Ranbp2, B3gnt5, Mettl18, Atf4, Gsx1, Msto1, Lrguk, Gspt1, Armh4, Tango2, Arfip1, Cacng5, Ccdc17, Usp42,
Pde4b, Kdm2b, Pgap4, Dtx2, Rad51c, Ddx55, Tfb2m, Scn9a, Cacfd1, Far1, Sirt4, Armc5, Rassf4, Amigo1, Sp6, Tnks2, Polr2m, Hist1h2ap, Tmc7, Gm5089, Cdhr1, Lsm14a, Cfap20dc, Taf9, Oxr1,
Plxnb1, Ubn2, Tmem8b, Zfp93, Atg4b, Pnkd, Mapk8ip1, Rad18, Mvp, Nfyc, Emc9, Pdzk1, Slc61a1, Srsf11, D17H6S53E, Zfand2a, Snx18, Dclk3, Pcdh9, Rpl9, Pno1, Twnk, Plxna1, Hras, Hrh3,
Bpnt1, Aspg, Daam1, Cfap251, Lims1, Txndc5, Map2k7, Bmpr1a, Polr1f, Gm20441, Kdm5a, Wnt6, Gdf1, Ikzf3, Polr2d, Klf10, Capn15, Dnajb12, Retreg3, Rapgef3, Ccdc9, Npl, Gm5447, Fam151b, Rps19,
Rpl22l1, 4930579F01Rik, Foxc1, Ppm1b, Trim34a, Cdv3, Rad51, Lpin3, Nkain2, Uhrf1, Cstad, Mycn, Rassf6, Nudc, Mbp, Nlrc3, Ttll10, Plcb4, Epdr1, Tex50, Tfr2, Scube3, Zzz3, Ypel1, Tafa4,
Gpalpp1, Lrrc38, Smg5, Mettl14, Gm266, Sec14l5, Ccdc73, Arf2, Klrg2, Spag4, Snx17, Six4, Polr1has, Ublcp1, Acbd5, Cybc1, Cenph, Psmb7, Gatad2a, Wars2, Npepl1, Pheta1, Gzf1, Aspscr1, Pkn3,
Srrm2, Ltbr, Pcdhgc3, Rfxap, Gm8108, Alkbh6, Sarnp, Kcnd2, Ccnl2, Aph1a, Cpt1c, Zfp940, C2cd5, Gpr19, Ttc16, Gfm2, Slc35d2, Itfg2, Nfyb, Pkp3, Arl1, Klhl7, Cpne2, Ndst3, Ccdc39,
Atp2a3, Nans, Rogdi, Fbxw9, Aptx, Fosl1, Rbm48, Suv39h2, Tmem67, Cfap61, Rfx1, Chchd5, Nfix, Abhd6, Snrpf, Pla2g15, Esyt3, Cebpd, Pigq, Gngt2, Cep55, Map3k8, Fam219b, Gm21985, Fbxo43,
Rita1, Cacna1d, Ptpn21, Nol4, Vipr1, Snrnp25, Palb2, Tsnaxip1, Jhy, Utf1, Slc19a3, Slc30a6, Itgb5, Usp45, Akap13, Gss, Edf1, Dtx1, Gpr137, Zim1, Alg1, Ca10, Ric8b, Crocc, Cbx7,
Anxa11, Ccna2, Rabgap1l, Fhip1b, Renbp, Amz1, Mroh8, Rad23b, Vcpkmt, Tmem50a, Ramacl, Rprml, Cdca8, Smim8, Dctn6, Epc2, Bag6, Cul4a, Cadm3, Tbcel, Dock4, Mrps12, Mfsd11, Sun2, Eif3k,
Pld3, Ak7, Smad6, Gpr108, Homez, Armc10, Kctd18, Lrp3, Tmem200c, Akap9, Ing3, Pomt2, Vipr2, Bccip, Nup50, Carf, Hmgcl, Wdr35, Cxcr4, Mapre3, Pfas, Tal2, Sim2, Ppp1r12c, Asxl2,
Fst, Atp5mk, Grcc10, Enoph1, Lin52, Incenp, Eef1a1, Wdr81, 2610021A01Rik, 2810021J22Rik, Cenpp, Zfp846, Keap1, Rbbp7, Nbr1, Mical3, Tgif1, Atp23, Lrrc23, Gja4, Ecsit, Pih1d1, Mast4, Qars1, Rtf2,
Lbx2, Tm7sf3, Golm2, Fgfr3, Nudt9, Samd14, Kif20a, Noc2l, Rpl29, Ndufa1, Fam162a, Serac1, Arl6ip4, Tdg, Ptpn3, Rnf208, Wdr4, Zfp976, Kif11, Pdgfra, Ric8a, Trim36, Tmem222, Gdf9, Atrx,
Fam216a, Ddx39b, Gm10775, Nip7, Pdcd2l, Ano7, Pam, Cdk11b, Atp6v1h, Dpm1, Stum, H2ac13, Urod, Klf16, Zfp236, Proser3, Ccn4, Abcf2, Hltf, Aloxe3, Zswim5, Lhfpl6, Rnf145, A930002H24Rik, Ndfip1,
Blzf1, Lrrn4, Gtpbp10, Ctu2, Flad1, Drd5, Lbx1, Smpd5, Celf6, Tceanc2, Pkn2, Kcnmb4, Gnai2, Tmem144, Gtf2f2, Htra2, Abcg1, Ptprr, Agbl3, Lnpk, Xrcc2, Pbld2, Mef2b, Enkd1, Adamtsl4,
Tfeb, Ubap2l, Hectd3, Ctsh, Tor3a, Bend7, Kat6b, Pdk4, Ccdc149, Zfp937, Atp5if1, C1qtnf4, St13, Sigirr, Pdxp, Abat, Cngb1, Nalcn, Epb41, Ston1, Iqck, Tmem45a, Ier3, Gm10645, Eci2,
Shisa4, Lin37, Gabpb1, Abl1, Crb2, Samd15, Vps8, Gm5148, Pafah1b3, Lancl2, Tmed8, Brap, Cimap2, Arid2, Gm20662, Tinagl1, Ssc4d, Gtf2h3, Dhrs1, Adgb, Rai14, Mterf4, Phip, Setd3, Nop14,
Fcf1, Tmem258, Rgs14, Mnx1, St6galnac3, Adamts19, Megf9, Smc1b, Lsm7, Prkra, Nt5c2, Ahsa2, Szt2, Arglu1, Utp14b, Tmem203, Tdrd6, Gng10, Fndc5, Thrap3, Erlin1, Klc2, Tmtc4, Gramd2b, Lyrm4,
Acox1, Eras, Bnipl, Doc2a, Senp8, Zhx1, Ptch1, Snx9, Ogdhl, Nme1, Cbx6, Itgb1, Reep6, Ing5, Psmd2, Zfyve9, Rnpepl1, Eif3m, Pon2, Cul7, Supt3, Hps1, Cyp51, Pex3, Gdf11,
Apc2, Glis1, Fndc11, Irgm1, Gfpt1, Tmem271rt, Sulf2, Nfib, Adam19, Def6, Tpcn2, Elob, Mtch1, Endov, Ncapg, Dnajb4, Adam9, 2010315B03Rik, Ccdc90b, Gm3625, Hpn, Hdgf, Plaat5, Tmem53, Ccdc40,
A730049H05Rik, Rnaset2a, Gpr107, Calm3, Gm9922, Dnajc12, Erlec1, Zbtb49, Camkk2, Ropn1l, Gng3, Myo6, Vcan, Pcbp4, Ltk, Ca7, Sfi1, Rap1gds1, Hoxd8, Vamp8, Bag4, Tnfaip3, Abhd4, Zfp113, Rnf10,
Tulp2, Ankrd37, Tfg, Dhrs4, Cwf19l2, Fam219a, Als2, Zfp114, Zfp759, Uvssa, Kif19a, Nhsl1, Cripto, Agbl4, Nr1h2, Mtrf1l, Ugt8a, Ncbp3, Thbs1, Ifnar2, Def8, Limd2, Coa8, Sp1, Gpx4,
Zdbf2, Dynll1, Slc25a40, Camsap2, Pcyt2, Rab27a, Bsg, Casp7, Fzd6, Alg5, Procr, Celsr3, Tmem50b, Entpd6, Tprg1l, Rnf14, Btg2, Ctnnbip1, Slc29a3, Tmem201, Zmym6, Apela, Rab22a, Pecam1, Gdi1,
Nfkbie, Plekhh3, Plec, Stoml2, Lrrc27, Slc40a1, Mtnd2, Ank3, AA986860, Ankrd16, Klk8, Coq3, Lrrfip1, Parg, Med18, Rbm3, Vmac, Usp40, Spef1l, Ak3, Ankrd42, E2f2, Plekhh2, Etf1, Pkp4,
Ubb, Srrm4, Gmppa, Stxbp2, Mettl27, Rhot2, Zfp998, Gde1, Rpl15, Ccdc146, Prkar2b, Mxi1, Dpm3, Itga2b, Gcc2, Htatsf1, Slc39a3, Ccdc82, Ferry3, Kpnb1, Plxna3, Ankdd1b, Apex1, Ctc1, Homer1,
Cimap3, Zbtb3, Nphp1, Nox4, Mast2, 1500011B03Rik, Nkapl, Nlgn2, Bhmt2, Rnf217, Nim1k, Emid1, Htr1d, Smim5, H2az1, Gpd2, Ube2q1, Pcdhga2, Gdap2, Gng4, Corin, Lratd1, Micu1, Cstf3, Pick1,
Nucleolin, Tmem216, Top6bl, Ndufv1, Cd83, Vdac2, Mgat1, Galnt18, Rgl2, Esrp1, Fam149b, Rab18, Pax2, Mpv17l, Ecscr, Rrp9, Acot11, Dlg5, Hmces, Tcf12, Galnt16, Ccdc107, Dguok, Zfp146, Hint2,
Alas1, Rims2, Ndufa11, Cdhr4, Syt2, Psmd9, Tnrc18, Dnajc5, Pik3r3, Sem1, Zfp128, Kcng2, Fhad1, Pura, Lap3, Prim2, Ndufaf5, Aamp, Fzd8, Msi2, Ttll12, Rhoj, Nsun6, Ttc17, AI854703,
Cpz, Ankzf1, Zkscan2, Dab2ip, Npcd, Tmem35b, Rilp, Acacb, Ruvbl2, Slc38a12, Zfp326, Morc2b, Xpnpep1, Ipo8, Gm28778, Tbccd1, Arhgap29, Rab9, Faf2, Psip1, P4hb, 2700049A03Rik, Ddx18, Smarca5, Fgd3,
Rpap1, Macrod1, Paqr7, Ncbp1, Nptxr, Ly6h, Spef1, Ccdc174, Stil, Dnajc7, Lypd6b, Lrrc2, Cmc2, Nfu1, Alg2, Desi2, Agpat1, Ebna1bp2, Gfod2, Dph1, Slc9a2, 9530068E07Rik, Ankrd9, Ptcd1, Tmem170,
Nrm, Atp6v0c, Cacng6, Ptgs1, Gpcpd1, Leng9, Myo5b, Sox11, Eif4g1, Zcchc9, Osbpl9, Shoc2, Sugp2, Lmln, Nudt13, Rtn4ip1, Ppil1, Mov10, Efcab7, Gtf2h5, Cdkl5, Amz2, Sulf1, Snapc3, Mmp25,
Ccdc157, Uba1, Mre11a, Myl12a, Sap30bp, Srrm1, Ube3d, Fam117b, Arid1a, Mettl2, Tmem63c, Tlcd1, Abhd12, Dap3, Smc1a, Pip4p1, Tmem59, Nynrin, Gnl3l, Mmp28, Itpr2, Dnmt3l, Ythdf1, Sh3tc1, Ralgds,
Adsl, Dipk1a, Cnppd1, Inip, Mogs, Dpysl3, Strbp, Odf2l, Meig1, Cdt1, Slc25a51, Lacc1, Trip11, Usp37, Gab2, Ccdc92b, Tmem218, Serpinb6c, Nudt21, Gtf3c1, Atp5f1b, B3gat2, Dhx40, Asic3, Crip1,
Uros, Marchf3, Psph, Hdac6, Zfp37, Vgll4, Tmem161b, Stac2, Trpa1, Spock1, Ift56, Uba5, Cks1b, Cyp27a1, Apc, Psmc1, Gm20715, Btrc, Ap3m2, Foxred1, Adcy9, Xtbd1, Zfp708, Msantd3, Rasl11b,
Zcchc10, Gpr83, Cdk5r1, Dbf4, Sema6c, 4933406P04Rik, Bcl7a, Pabpc4, Akap8l, Wdcp, Myo18a, Sec61b, Plpp7, Ss18l1, Rasl10b, Lysmd1, Pigyl, Psmd3, Rab3il1, Fam163b, Pcdh17, Jpt1, Pianp, Snx5, Foxo6
